ATPase-coupled transmembrane transporter activity
Dictyostelium discoideum, Gene Ontology annotations

Primary active transporter of a solute across a membrane, via the reaction: ATP + H2O = ADP + phosphate, to directly drive the transport of a substance across a membrane. The transport protein may be transiently phosphorylated (P-type transporters), or not (ABC-type transporters and other families of transporters). Primary active transport occurs up the solute's concentration gradient and is driven by a primary energy source.

Identifier: GO:0042626
Synonyms: ATP-coupled transmembrane transporter activity; ATP-dependent transmembrane transporter activity; ATPase activity, coupled to transmembrane movement of substances
Parent terms: is a primary active transmembrane transporter activity; is a ATP-dependent activity
Child terms with annotated genes: ATPase-coupled arsenite transmembrane transporter activity (1); protein-transporting ATPase activity (2); ATPase-coupled monoatomic cation transmembrane transporter activity (28); ATPase-coupled ion transmembrane transporter activity (13); P-type transmembrane transporter activity (16); ABC-type transporter activity (62)
Aspect: molecular function
Evidence codes: IBA biological aspect of ancestor; IEA electronic annotation; IGC genomic context; TAS traceable author statement

Genes annotated directly (50):
- abcG6 (ABC transporter G family protein): enables, IGC PMID:12456012
- abcG12 (ABC transporter G family protein): enables, IBA; IGC PMID:12456012
- abcG2 (ABC transporter G family protein): enables, TAS PMID:11719559; IGC PMID:12456012
- abcC1 (ABC transporter C family protein): enables, IGC PMID:12456012
- abcH1 (hypothetical protein): enables, IGC PMID:12456012
- abcA8 (ABC transporter A family protein): enables, IBA; IGC PMID:12456012
- abcG20 (ABC transporter G family protein): enables, IGC PMID:12456012
- abcG1 (ABC transporter G family protein): enables, IEA; IBA
- abcG9 (ABC transporter G family protein): enables, IEA; IGC PMID:12456012
- abcD3 (ABC transporter D family protein): enables, IBA; IGC PMID:12456012
- abcC5 (ABC transporter C family protein): enables, IGC PMID:12456012
- abcC8 (ABC transporter C family protein): enables, IGC PMID:12456012
- abcB4 (ABC transporter B family protein): enables, IGC PMID:12456012
- abcG19 (ABC transporter G family protein): enables, IEA; IGC PMID:12456012
- abcA4 (ABC transporter A family protein): enables, IBA; IGC PMID:12456012
- abcA1 (ABC transporter A family protein): enables, IBA; IGC PMID:12456012
- abcG15 (ABC transporter G family protein): enables, IEA
- abcA2 (ABC transporter A family protein): enables, IBA; IGC PMID:12456012
- abcC12 (ABC transporter C family protein): enables, IGC PMID:12456012
- abcC2 (ABC transporter C family protein): enables, IGC PMID:12456012
- abcA11 (ABC transporter A family protein): enables, IBA; IGC PMID:12456012
- abcC14 (ABC transporter C family protein): enables, IGC PMID:12456012
- abcD2 (ABC transporter D family protein): enables, IBA; IGC PMID:12456012
- tagA (ABC transporter B family protein): enables, IBA; IGC PMID:12456012
- abcB2 (ABC transporter B family protein): enables, IBA; IGC PMID:12456012
- DDB_G0279183 (P-type ATPase): enables, TAS PMID:21040356
- abcC6 (ABC transporter C family protein): enables, IGC PMID:12456012
- abcG21 (ABC transporter G family protein): enables, IEA; IGC PMID:12456012
- abcG11 (ABC transporter G family protein): enables, IEA; IGC PMID:12456012
- abcH3 (metallophosphoesterase domain-containing protein): enables, IGC PMID:12456012
- tagD (ABC transporter B family protein): enables, IBA; IGC PMID:12456012
- abcD1 (ABC transporter D family protein): enables, IBA; IGC PMID:12456012
- abcG14 (ABC transporter G family protein): enables, IEA; IGC PMID:12456012
- abcC3 (ABC transporter C family protein): enables, IGC PMID:12456012
- abcG17-1 (ABC transporter G family protein): enables, IEA; IGC PMID:12456012
- abcG17-2 (ABC transporter G family protein): enables, IEA; IGC PMID:12456012
- abcG3 (ABC transporter G family protein): enables, IGC PMID:12456012
- abcA6 (ABC transporter A family protein): enables, IBA; IGC PMID:12456012
- abcH2 (hypothetical protein): enables, IGC PMID:12456012
- abcC13 (ABC transporter C family protein): enables, IGC PMID:12456012
- abcG4 (ABC transporter G family protein): enables, IBA; IGC PMID:12456012
- abcB5 (ABC transporter B family protein): enables, IBA; IGC PMID:12456012
- abcG5 (ABC transporter G family protein): enables, IGC PMID:12456012
- abcG7 (ABC transporter G family protein): enables, IBA; IGC PMID:12456012
- abcA7 (ABC transporter A family protein): enables, IBA; IGC PMID:12456012
- abcC9 (ABC transporter C family protein): enables, IGC PMID:12456012
- abcG10 (ABC transporter G family protein): enables, IEA
- abcA10 (ABC transporter A family protein): enables, IBA; IGC PMID:12456012
- abcC10 (ABC transporter C family protein): enables, IGC PMID:12456012
- abcA5 (ABC transporter A family protein): enables, IBA; IGC PMID:12456012

Genes annotated directly: enables, IBA (12):
- tagC (ABC transporter B family protein)
- abcA9 (ABC transporter A family protein)
- abcB3 (ABC transporter B family protein)
- abcB1 (ABC transporter B family protein)
- abcG8 (ABC transporter G family protein)
- abcB6 (ABC transporter B family protein)
- abcA3 (ABC transporter A family protein)
- tagB (ABC transporter B family protein)
- abcG24 (ABC transporter G family protein)
- abcB7 (ABC transporter B family protein)
- abcG22 (ABC transporter G family protein)
- abcH4 (hypothetical protein)

Further genes annotated to more specific terms (36):
- abcG18 (ABC transporter G family protein)
- vatE (vacuolar H+-ATPase E subunit)
- DDB_G0274331 (vacuolar ATP synthase subunit D)
- DDB_G0284955 (P-type ATPase)
- ctaA (hypothetical protein)
- sec61a (SecY family protein)
- vatH (vacuolar ATP synthase subunit H)
- vatA (vacuolar H+-ATPase A subunit)
- DDB_G0269590 (P-type ATPase)
- ionA (ATPase, P-type cation exchange, alpha subunit)
- abcC7 (ABC transporter C family protein)
- DDB_G0268810 (magnesium-translocating P-type ATPase)
- DDB_G0273235 (P-type ATPase)
- DDB_G0277971 (vacuolar ATP synthase subunit G)
- patB (P-type ATPase)
- DDB_G0267924 (Na+/K+ ATPase)
- DDB_G0284849 (P-type ATPase)
- vatD-2 (vacuolar ATPase subunit DVA41)
- DDB_G0274141 (hypothetical protein)
- vatM (vacuolar ATPase transmembrane subunit)
- vatP (vacuolar ATPase proteolipid subunit)
- DDB_G0289985 (hypothetical protein)
- atp7a (P-type ATPase)
- patA (P-type ATPase)
- vatC (H(+)-transporting ATPase)
- arsB (arsenite transport subunit B)
- vatB (vacuolar H+ ATPase B subunit)
- vatF (vacuolar H+ ATPase F subunit)
- vatD-1 (vacuolar ATPase subunit DVA41)
- tom7 (translocase of outer mitochondrial membrane)
- DDB_G0273675 (P-type ATPase)
- DDB_G0284605 (P-type ATPase)
- abcC15 (ABC transporter C family protein)
- abcG23 (ABC transporter G family protein)
- DDB_G0289473 (P-type ATPase)
- abcG16 (ABC transporter G family protein)
